PDYN
Homo sapiens, Harmonizome dataset Guide to Pharmacology Protein Ligands of Receptors

prodynorphin. The protein encoded by this gene is a preproprotein that is proteolytically processed to form the secreted opioid peptides beta-neoendorphin, dynorphin, leu-enkephalin, rimorphin, and leumorphin. These peptides are ligands for the kappa-type of opioid receptor. Dynorphin is involved in modulating responses to several psychoactive substances, including cocaine. Multiple alternatively spliced transcript variants encoding the same protein have been found for this gene. [provided by RefSeq, Jul 2010] (NCBI Entrez Gene Database, 5173)

Link: http://www.guidetopharmacology.org/GRAC/LigandDisplayForward?ligandId=5173
Set type: ligand (protein)
Association: receptor-ligand (protein) associations by expert curation
Measurement: association by literature curation

Genes (3):
OPRK1, OPRM1, OPRD1
